Organism: Bos taurus
Source: Gene Ontology annotations
Aspect: molecular function
Evidence codes: IBA biological aspect of ancestor; IEA electronic annotation; ISS sequence or structural similarity

Genes annotated directly (2):
- HAND2 (heart and neural crest derivatives expressed 2): enables, IEA
- HMGA2 (high mobility group AT-hook 2): enables, ISS; IBA

GO term: minor groove of adenine-thymine-rich DNA binding
Binding to a DNA structure formed by the minor groove of adenine-thymine-rich DNA regions. Examples of proteins having this function are AT-rich interaction domain (ARID)-containing proteins.
Identifier: GO:0003680
Synonyms: AT binding; AT DNA binding; AT-rich DNA binding
Parent terms: is a DNA secondary structure binding
